microRNA set: mannosyltransferase complex (GO:0031501)
Species: Mus musculus
Database: miEAA, GO Annotations indirect mature

microRNAs (20):
- mmu-miR-1188-5p
- mmu-miR-1195
- mmu-miR-1199-5p
- mmu-miR-139-5p
- mmu-miR-1896
- mmu-miR-216b-5p
- mmu-miR-24-3p
- mmu-miR-3058-5p
- mmu-miR-3064-5p
- mmu-miR-3082-5p
- mmu-miR-3085-3p
- mmu-miR-3089-5p
- mmu-miR-3106-5p
- mmu-miR-3961
- mmu-miR-5135
- mmu-miR-546
- mmu-miR-665-3p
- mmu-miR-693-5p
- mmu-miR-759
- mmu-miR-804
